Organism: Homo sapiens
Source: Rat Genome Database disease ontology annotations
Evidence codes: IAGP association of genotype and phenotype

Genes annotated directly (4):
- MECP2 (methyl-CpG binding protein 2): IAGP from ClinVar PMID:32581362
- ABCC9 (ATP binding cassette subfamily C member 9): IAGP from ClinVar PMID:22608503
- NIPBL (NIPBL cohesin loading factor): IAGP from ClinVar PMID:25741868
- ARID1B (AT-rich interaction domain 1B): IAGP from ClinVar PMID:25741868

Disease: Facial Hypertrichosis
Identifier: DOID:9008689
Parent terms: is a hypertrichosis
